# regulation of melanin biosynthetic process

Organism: Canis lupus familiaris
Source: Gene Ontology annotations
Aspect: biological process
Evidence codes: IBA biological aspect of ancestor; IEA electronic annotation; IMP mutant phenotype

Any process that alters the frequency, rate or extent of the chemical reactions and pathways resulting in the formation of melanin.

Genes annotated directly (1):
- MFSD12 (major facilitator superfamily domain containing 12): involved in, IMP PMID:31117290; IBA; IEA

Further genes annotated to more specific terms (9):
OPN3, PMEL, TYRP1, ASIP, ATP7A, WNT5A, ZEB2, RAPGEF2, APPL1

Identifier: GO:0048021
Synonyms: regulation of melanin anabolism; regulation of melanin biosynthesis; regulation of melanin formation; regulation of melanin synthesis
Parent terms: is a regulation of secondary metabolite biosynthetic process
Regulates: regulates melanin biosynthetic process
Child terms with annotated genes: negative regulation of melanin biosynthetic process (5); positive regulation of melanin biosynthetic process (6)
